Organism: Homo sapiens
Source: Harmonizome dataset HPO Gene-Disease Associations
Set type: phenotype
Association: gene-phenotype associations by mapping disease genes to disease phenotypes
Measurement: association by data aggregation

Genes (262):
A2ML1 ACVR1 AKT1 AKT3 ALX3 AMER1 ANKRD11 ARID1B ARL6 ATR ATRIP ATRX B3GLCT B9D1 B9D2 BAZ1B BBIP1 BBS1 BBS10 BBS12 BBS2 BBS4 BBS5 BBS7 BBS9
BCOR BCR BHLHA9 BLM BMP2 BMP4 BMPR1B BPNT2 BRAF BRCA2 BRIP1 BUB1 BUB1B BUB3 C12orf57 CANT1 CC2D2A CCDC8 CCND2 CCNQ CD96 CDC6 CDT1 CEP152 CEP290
CEP57 CHD7 CHL1 CHRNA7 CHST3 CITED2 CLIP2 CNTN4 COL11A1 COL2A1 CPAP CRBN CREBBP CRKL CUL7 DDX59 DHCR7 DPAGT1 DYNC2H1 DYNC2I1 DYNC2I2 EBP EFNB1 EIF4A3 ELN
EMG1 ERCC4 ESCO2 EVC EVC2 FANCA FANCB FANCC FANCD2 FANCE FANCF FANCG FANCI FANCL FANCM FGD1 FGF10 FGFR2 FGFR3 FLII FLNA FLNB FNBP4 GABRD GATA1
GATA4 GATA5 GATA6 GDF1 GDF5 GJA1 GJA5 GLI2 GLI3 GPC3 GPC4 GTF2I GTF2IRD1 H19 HDAC4 HDAC8 HIC1 HMGA2 HOXA11 HOXA13 HOXD13 HYLS1 IFT122 IFT140 IFT172
IFT27 IFT43 IFT80 IHH INPP5E JAG1 KAT6B KCNAB2 KCNJ2 KIF7 KMT2A KMT2D KPTN KRAS L1CAM LBR LEMD3 LIFR LIG4 LIMK1 LMBR1 LMX1B LZTFL1 MAPK1 MASP1
MBD5 MBTPS2 MKKS MKS1 MYCN NAA10 NEK1 NIPBL NKX2-5 NOG NPHP1 NRAS NSUN2 OBSL1 OFD1 ORC1 ORC4 ORC6 PAFAH1B1 PALB2 PCNT PDE6D PIEZO2 PIGL PIK3R1
PIK3R2 PITX1 PNPLA6 PORCN PQBP1 PRDM16 PTEN PTH1R PTPN11 PUF60 RAB18 RAB23 RAD21 RAD51C RAF1 RAI1 RB1 RBBP8 RBM8A RFC2 RIT1 RNF216 RNU4ATAC ROR2 RPGRIP1
RPGRIP1L RUNX2 SALL1 SATB2 SC5D SCARF2 SDCCAG8 SEMA3E SETBP1 SH3PXD2B SHANK3 SHH SHOX SIM1 SIX6 SKI SLC26A2 SLC2A10 SLCO5A1 SLX4 SMC1A SMC3 SMOC1 SOS1 SRCAP
STUB1 SULF1 TBL2 TBX1 TBX15 TBX2 TBX3 TBX4 TCTN2 TCTN3 TFAP2A TFAP2B TGFBR1 TMCO1 TMEM216 TMEM231 TMEM67 TP63 TRIM32 TRPS1 TRPV4 TTC21B TTC8 TWIST1 UBR1
VPS13B WDPCP WDR19 WDR35 WNT5A WNT7A XYLT1 YWHAE ZC4H2 ZDHHC15 ZDHHC9 ZFPM2

Gene list: abnormality of the 5th finger
An abnormality affecting one or both 5th fingers. (Human Phenotype Ontology, HP_0004207)
Link: http://compbio.charite.de/hpoweb/showterm?id=HP:0004207
